microRNA: hsa-miR-4661-5p
Species: Homo sapiens
Database: DIANA-TarBase v9

Targets supported by HITS-CLIP (31):
- ACTG1 (actin gamma 1)
- ADM (adrenomedullin)
- AKAP11 (A-kinase anchoring protein 11)
- BICD2 (BICD cargo adaptor 2)
- BLOC1S5 (biogenesis of lysosomal organelles complex 1 subunit 5)
- CAMSAP2 (calmodulin regulated spectrin associated protein family member 2)
- CPSF6 (cleavage and polyadenylation specific factor 6)
- EEF1E1-BLOC1S5 (EEF1E1-BLOC1S5 readthrough (NMD candidate))
- ENSG00000283761
- ERBIN (erbb2 interacting protein)
- FAT3 (FAT atypical cadherin 3)
- FYN (FYN proto-oncogene, Src family tyrosine kinase)
- GGNBP2 (gametogenetin binding protein 2)
- JMJD4 (jumonji domain containing 4)
- KBTBD2 (kelch repeat and BTB domain containing 2)
- KMT2D (lysine methyltransferase 2D)
- LDLR (low density lipoprotein receptor)
- MED28 (mediator complex subunit 28)
- NUDT16L1 (nudix hydrolase 16 like 1)
- PPP2CA (protein phosphatase 2 catalytic subunit alpha)
- PTBP1 (polypyrimidine tract binding protein 1)
- RPS8 (ribosomal protein S8)
- RSBN1L (round spermatid basic protein 1 like)
- SLC35A3 (solute carrier family 35 member A3)
- TMEM38B (transmembrane protein 38B)
- TMPO (thymopoietin)
- TRAM2 (translocation associated membrane protein 2)
- TUBB2A (tubulin beta 2A class IIa)
- VDAC2 (voltage dependent anion channel 2)
- WEE1 (WEE1 G2 checkpoint kinase)
- ZNF711 (ZFX family zinc finger ZNF711)
